# PMC7014054 F15

Organism: Homo sapiens
Source: Enrichr library PFOCR Pathways 2023
Set type: genes read from a pathway figure of a published paper
Resource: https://pfocr.wikipathways.org/

Genes (18):
- NR4A2 (nuclear receptor subfamily 4 group A member 2)
- JUN (Jun proto-oncogene, AP-1 transcription factor subunit)
- JUND (JunD proto-oncogene, AP-1 transcription factor subunit)
- ATF3 (activating transcription factor 3)
- EGR2 (early growth response 2)
- TSC22D3 (TSC22 domain family member 3)
- FOSL1 (FOS like 1, AP-1 transcription factor subunit)
- FOSB (FosB proto-oncogene, AP-1 transcription factor subunit)
- RUNX2 (RUNX family transcription factor 2)
- STAT2 (signal transducer and activator of transcription 2)
- ATF4 (activating transcription factor 4)
- FOS (Fos proto-oncogene, AP-1 transcription factor subunit)
- TNF (tumor necrosis factor)
- NR4A1 (nuclear receptor subfamily 4 group A member 1)
- JUNB (JunB proto-oncogene, AP-1 transcription factor subunit)
- EGR1 (early growth response 1)
- EGR3 (early growth response 3)
- MAF (MAF bZIP transcription factor)

Study: PMC7014054
